Organism: Caenorhabditis elegans
Source: WormEnrichr library GO Biological Process GeneRIF Predicted zscore
Set type: genes predicted for the term from their co-expression with genes already linked to it

Genes (200):
ama-1, ani-1, apc-1, apc-17, apr-1, ari-1.4, aspm-1, athp-1, athp-2, attf-3, B0205.9, B0511.12, bath-34, bath-7, bltp-2, C16A11.2, C17E7.9, C28A5.1, C37A5.7, C50E3.13, CE7X_3.4, ceh-91, cids-2, citk-2, com-1,
crml-1, csb-1, cya-2, ddx-17, ddx-35, dgk-4, dna-2, dnj-5, dnsn-1, dpl-1, dpy-28, drp-1, duo-1, duo-2, duo-3, dyf-17, EEED8.14, efr-3, ergo-1, eri-1, F12F6.1, F19B10.5, F26G1.1, F31F6.2, F31F6.3,
F52C6.3, F59A7.7, famp-1, fbxa-206, gcy-19, gex-3, glo-2, glp-1, gon-4, hcp-1, hcp-6, hda-10, him-1, him-17, hira-1, hmp-2, hsr-9, icp-1, ints-2, ints-8, isw-1, jmjd-4, K01A11.3, K08E5.1, K09D9.12,
K09E3.7, kel-20, klp-19, lag-1, lem-4, lex-1, lido-7, lin-15A, lin-5, mat-3, mbtr-1, mcd-1, mcm-10, mcm-2, mcm-3, mcm-4, mcm-6, mcm-7, mcrs-1, meg-2, meg-4, mel-28, mes-1, mes-4, met-2,
mip-2, mog-1, mus-101, nasp-2, nefr-1, nfi-1, nop-1, npp-1, npp-10, npp-12, npp-15, npp-16, npp-21, npp-3, npp-6, npp-8, orc-1, orc-3, pash-1, patr-1, pcaf-1, pfs-2, phf-10, pold-1, pole-1,
pqe-1, prp-8, R07E4.5, R11D1.1, rad-54.B, rcor-1, rgr-1, rict-1, rif-1.1, rig-4, rme-6, rmh-1, rod-1, rpa-1, sacy-1, sas-1, scc-1, set-21, sin-3, smc-4, smgl-2, snpc-4, snrp-200, soap-1, spd-5,
spr-5, spt-16, srgp-1, such-1, sumv-1, sur-2, swsn-2.2, T05F1.2, T07C4.3, T16G12.6, taf-6.1, tdp-1, tim-1, tlk-1, top-2, top-3A, tra-2, trpp-10, trpp-9, trr-1, ubq-1, ubr-5, unc-40, unc-71, vab-1,
vps-16, vps-18, W06A11.4, wapl-1, Y105E8A.21, Y111B2A.21, Y119C1A.1, Y37H2A.18, Y48B6A.10, Y48G1C.8, Y49F6B.9, Y50D4A.4, Y53F4B.9, Y57A10A.5, Y65B4BL.3, Y71F9AL.1, Y79H2A.4, Y87G2A.1, ythc-2, zhit-3, ZK524.4, znf-236, ztf-20, ztf-28, zyg-9

Set: protein import (GO:0017038)
